Organism: Xenopus tropicalis
Source: Alliance of Genome Resources disease annotations
Evidence codes: IEA electronic annotation

Associated genes (1):
- atad3a (ATPase family, AAA domain containing 3A): implicated via orthology, IEA based on ATAD3A (Hsa)

Disease: neonatal lethal pontocerebellar hypoplasia, hypotonia, and respiratory insufficiency syndrome
A syndrome that is characterized in infants showing respiratory insufficiency and almost no spontaneous movement at birth, usually requiring mechanical ventilation and admission to the neonatal intensive care unit and that has material basis in compound heterozygous mutation in the ATAD3A gene on chromosome 1p36.33.
Identifier: DOID:0081396
Synonyms: PHRINL; PHRINL syndrome
Parent terms: is a autosomal recessive disease; is a pontocerebellar hypoplasia; is a respiratory failure; is a syndrome; is a Muscle Hypotonia
